# immunodeficiency 32A

Organism: Danio rerio
Source: Alliance of Genome Resources disease annotations
Evidence codes: IEA electronic annotation

A dendritic cell deficiency characterized by marked loss of CD11C-positive/CD1C dendritic cells and increased susceptibility to mycobacterial infections that has material basis in heterozygous mutation in the IRF8 gene on chromosome 16q24.1.

Associated genes (1):
- irf8 (interferon regulatory factor 8): implicated via orthology, IEA based on IRF8 (Hsa)

Identifier: DOID:0111986
Synonyms: CD11C-POSITIVE/CD1C-POSITIVE DENDRITIC CELL DEFICIENCY, AUTOSOMAL DOMINANT; IMD32A; IMMUNODEFICIENCY 32A, MYCOBACTERIOSIS, AUTOSOMAL DOMINANT; IRF8 deficiency, autosomal dominant; Mendelian susceptibility to mycobacterial diseases due to partial interferon regulatory factor 8 deficiency; Mendelian susceptibility to mycobacterial diseases due to partial IRF8 deficiency
Parent terms: is a autosomal dominant disease; is a dendritic cell deficiency
